Organism: Homo sapiens
Source: DisGeNET, all sources
Class: Disease or Syndrome

Score 0.1 to 0.3 (21):
COX6A1 DYNC1H1 EGR2 GARS1 GJB1 LMNA MPZ NEFL PMP22 MTMR2 FIG4 MFN2 SLC12A6 NDRG1 KIF1B GDAP1 DHTKD1 SH3TC2 SBF2 LRSAM1 FGD4

Disease: Peroneal muscular atrophy (axonal type) (hypertrophic type)
UMLS: C2875300
